Organism: Sus scrofa
Source: Gene Ontology annotations
Aspect: biological process
Evidence codes: IBA biological aspect of ancestor; IEA electronic annotation

Genes annotated directly (2):
- LHX8 (LIM homeobox 8): involved in, IBA
- RAPGEF2 (Rap guanine nucleotide exchange factor 2): involved in, IEA

Further genes annotated to more specific terms (10):
NDNF NRP1 NRP2 OGDH PLXNA1 PLXNA3 SCYL2 SEMA3E UQCRQ ZMIZ1

GO term: forebrain neuron development
The process whose specific outcome is the progression of a neuron that resides in the forebrain, from its initial commitment to its fate, to the fully functional differentiated cell.
Identifier: GO:0021884
Parent terms: is a central nervous system neuron development; part of forebrain neuron differentiation
Child terms with annotated genes: pyramidal neuron development (4); hypothalamus gonadotrophin-releasing hormone neuron development (6)
